# TG(18:3(9Z,12Z,15Z)/22:4(7Z,10Z,13Z,16Z)/18:4(6Z,9Z,12Z,15Z))

Organism: Homo sapiens
Source: Harmonizome dataset HMDB Metabolites of Enzymes
Set type: metabolite
Association: protein-metabolite associations by manual literature curation
Measurement: association by literature curation

Genes (34):
APOA1, APOA4, APOA5, APOB, APOC3, APOE, CD36, CEL, CES1, CETP, CPT1A, CPT1B, CPT2, DGAT1, DGAT2, LIPA, LIPC, LIPE, LIPF, LIPG, LPL, MGLL, MOGAT1, MOGAT2, MOGAT3,
MTTP, P4HB, PLB1, PNLIP, PNLIPRP1, PNLIPRP2, PNPLA3, PNPLA4, SLC27A1

Link: http://www.hmdb.ca/metabolites/HMDB55296
